Organism: Homo sapiens
Source: miEAA, NPInter precursor

microRNAs (2):
- hsa-mir-448
- hsa-mir-32

microRNA set: NONHSAG002474
